# pollen exine formation

Organism: Arabidopsis thaliana
Source: Gene Ontology annotations
Aspect: biological process
Evidence codes: IBA biological aspect of ancestor; IEA electronic annotation; IGI genetic interaction; IMP mutant phenotype

The formation of the pollen exine. The reticulate pollen wall pattern consists of two layers, exine and intine.

Genes annotated directly (32):
- AT2G02970 (GDA1/CD39 nucleoside phosphatase family protein): acts upstream of or within, IGI with AT4G19180 PMID:23728389; IMP PMID:23728389
- MEE48 (O-Glycosyl hydrolases family 17 protein): acts upstream of or within, IMP PMID:21849515
- CYP704B1 (cytochrome P450, family 704, subfamily B, polypeptide 1): acts upstream of or within, IMP PMID:19700560; IMP PMID:21849515
- AT1G33430 (Galactosyltransferase family protein): acts upstream of or within, IMP PMID:21849515; IMP PMID:27837085
- AT5G65000 (Nucleotide-sugar transporter family protein): acts upstream of or within, IMP PMID:21849515
- AT4G01810 (Sec23/Sec24 protein transport family protein): acts upstream of or within, IMP PMID:29390074
- CPD (Cytochrome P450 superfamily protein): acts upstream of or within, IMP PMID:20231470
- LAP3 (Calcium-dependent phosphotriesterase superfamily protein): involved in, IMP PMID:20033437
- SWEET8 (Nodulin MtN3 family protein): acts upstream of or within, IMP PMID:23686221
- ABCG26 (ABC-2 type transporter family protein): acts upstream of or within, IMP PMID:20732973 | involved in, IMP PMID:21205178; IMP PMID:21223384; IMP PMID:25415974
- AT3G54150 (S-adenosyl-L-methionine-dependent methyltransferases superfamily protein): acts upstream of or within, IMP PMID:24697753
- AT3G51050 (FG-GAP repeat-containing protein): involved in, IMP PMID:36304126
- DEX1 (defective in exine formation protein (DEX1)): involved in, IMP PMID:11743117
- QRT3 (Pectin lyase-like superfamily protein): acts upstream of or within, IMP PMID:21849515
- AT2G27460 (sec23/sec24 transport family protein): acts upstream of or within, IMP PMID:29390074
- TKPR2 (NAD(P)-binding Rossmann-fold superfamily protein): acts upstream of or within, IMP PMID:21193572
- AT5G58100 (uncharacterized protein): acts upstream of or within, IMP PMID:21849515
- LAP6 (Chalcone and stilbene synthase family protein): acts upstream of or within, IMP PMID:20442277; IMP PMID:21193570
- 4CL3 (4-coumarate:CoA ligase 3): acts upstream of or within, IMP PMID:21849515
- BRI1 (Leucine-rich receptor-like protein kinase family protein): acts upstream of or within, IMP PMID:20231470
- LAP5 (Chalcone and stilbene synthase family protein): acts upstream of or within, IMP PMID:20442277; IMP PMID:21193570
- CYP703A2 (cytochrome P450, family 703, subfamily A, polypeptide 2): acts upstream of or within, IMP PMID:21849515 | involved in, IBA; IEA
- INP1 (transcription factor): acts upstream of or within, IMP PMID:23136373 | involved in, IBA
- SHT (spermidine hydroxycinnamoyl transferase): acts upstream of or within, IMP PMID:21849515
- IRX9-L (Nucleotide-diphospho-sugar transferases superfamily protein): acts upstream of or within, IMP PMID:21849515
- AT5G28470 (Major facilitator superfamily protein): acts upstream of or within, IMP PMID:32156687
- AT4G19180 (GDA1/CD39 nucleoside phosphatase family protein): acts upstream of or within, IGI with AT2G02970 PMID:23728389; IMP PMID:23728389
- DRL1: acts upstream of or within, IMP PMID:21193572; IMP PMID:21849515
- AT3G23860 (GTP-binding protein-like protein): acts upstream of or within, IMP PMID:28635622
- MS2: acts upstream of or within, IMP PMID:21849515 | involved in, IMP PMID:9351246
- AT3G28780 (transmembrane protein, putative (DUF1216)): acts upstream of or within, IMP PMID:21849515
- AT5G63370 (Protein kinase superfamily protein): acts upstream of or within, IMP PMID:23404887

Further genes annotated to more specific terms (1):
- ACOS5 (acyl-CoA synthetase 5)

Identifier: GO:0010584
Parent terms: is a pollen wall assembly
Child terms with annotated genes: sporopollenin biosynthetic process (8)
